GO term: vacuolar acidification
Species: Xenopus tropicalis
Database: Gene Ontology annotations
Description: Any process that reduces the pH of the vacuole, corresponding to an increase in hydrogen ion concentration.
Identifier: GO:0007035
Parent terms: is a intracellular pH reduction
Child terms with annotated genes: lysosomal lumen acidification (1)
Aspect: biological process
Evidence codes: IBA biological aspect of ancestor

Genes annotated directly: involved in, IBA (11):
- tcirg1 (T cell immune regulator 1, ATPase H+ transporting V0 subunit a3)
- atp6v0a1 (ATPase, H+ transporting, lysosomal V0 subunit a1)
- dmxl2 (Dmx-like 2)
- dmxl1 (Dmx-like 1)
- atp6v0a4 (ATPase H+ transporting V0 subunit a4)
- atp6v1b2 (ATPase, H+ transporting, lysosomal 56/58kDa, V1 subunit B2)
- atp6v1b1 (ATPase H+ transporting V1 subunit B1)
- atp6v0d1 (ATPase, H+ transporting, lysosomal 38kDa, V0 subunit d1)
- atp6v0d2 (ATPase, H+ transporting, lysosomal 38kDa, V0 subunit d2)
- atp6v1d (ATPase, H+ transporting, lysosomal 34kDa, V1 subunit D)
- atp6v0a2 (ATPase H+ transporting V0 subunit a2)

Further genes annotated to more specific terms (1):
- atp6v1h (ATPase, H+ transporting, lysosomal 50/57kDa, V1 subunit H)
